# M13.10 Protein synthesis

Organism: Homo sapiens
Source: BloodGen3 blood transcription modules
Method: co-expression across 16 blood transcriptome conditions

Genes (91):
- HMGXB3 (HMG-box containing 3)
- VARS2 (valyl-tRNA synthetase 2, mitochondrial)
- RNASEH2CP1 (ribonuclease H2 subunit C pseudogene 1)
- ALAD (aminolevulinate dehydratase)
- ADISSP (adipose secreted signaling protein)
- SARS1 (seryl-tRNA synthetase 1)
- ATPAF1 (ATP synthase mitochondrial F1 complex assembly factor 1)
- DPAGT1 (dolichyl-phosphate N-acetylglucosaminephosphotransferase 1)
- HSCB (HscB mitochondrial iron-sulfur cluster cochaperone)
- GTF3C6 (general transcription factor IIIC subunit 6)
- CHTOP (chromatin target of PRMT1)
- EMC6 (ER membrane protein complex subunit 6)
- TSSC4 (tumor suppressing subtransferable candidate 4)
- RABEPK (Rab9 effector protein with kelch motifs)
- SLC2A6 (solute carrier family 2 member 6)
- PDHA1 (pyruvate dehydrogenase E1 subunit alpha 1)
- TIMM22 (translocase of inner mitochondrial membrane 22)
- CTNNBL1 (catenin beta like 1)
- LOC389137
- PLEKHA8P1 (pleckstrin homology domain containing A8 pseudogene 1)
- MRPL22 (mitochondrial ribosomal protein L22)
- MTA2 (metastasis associated 1 family member 2)
- NUP42 (nucleoporin 42)
- BCL2L12 (BCL2 like 12)
- HMGB1P1 (high mobility group box 1 pseudogene 1)
- C2orf42 (chromosome 2 open reading frame 42)
- PEDS1 (plasmanylethanolamine desaturase 1)
- LCMT1 (leucine carboxyl methyltransferase 1)
- TOR3A (torsin family 3 member A)
- ABCF1 (ATP binding cassette subfamily F member 1)
- CZIB (CXXC motif containing zinc binding protein)
- PSMC3 (proteasome 26S subunit, ATPase 3)
- NPSR1 (neuropeptide S receptor 1)
- MRPS16 (mitochondrial ribosomal protein S16)
- ETFB (electron transfer flavoprotein subunit beta)
- TMEM69 (transmembrane protein 69)
- ALYREF (Aly/REF export factor)
- STT3A (STT3 oligosaccharyltransferase complex catalytic subunit A)
- MIF4GD (MIF4G domain containing)
- ZRSR2 (zinc finger CCCH-type, RNA binding motif and serine/arginine rich 2)
- TRMT1 (tRNA methyltransferase 1)
- METTL13 (methyltransferase 13, eEF1A N-terminus and K55)
- MRPS11 (mitochondrial ribosomal protein S11)
- ZNF362 (zinc finger protein 362)
- DYNC1I2 (dynein cytoplasmic 1 intermediate chain 2)
- ADNP (activity dependent neuroprotector homeobox)
- HACL2 (2-hydroxyacyl-CoA lyase 2)
- ZNF511 (zinc finger protein 511)
- MRPL20 (mitochondrial ribosomal protein L20)
- C1orf50 (chromosome 1 open reading frame 50)
- RUSC1 (RUN and SH3 domain containing 1)
- SHFL (shiftless antiviral inhibitor of ribosomal frameshifting)
- TATDN2 (TatD DNase domain containing 2)
- ABL1 (ABL proto-oncogene 1, non-receptor tyrosine kinase)
- GMDS (GDP-mannose 4,6-dehydratase)
- STK25 (serine/threonine kinase 25)
- AP1B1 (adaptor related protein complex 1 subunit beta 1)
- MYL6B (myosin light chain 6B)
- PRDM4 (PR/SET domain 4)
- MCTS1 (MCTS1 re-initiation and release factor)
- ASB1 (ankyrin repeat and SOCS box containing 1)
- RBM4 (RNA binding motif protein 4)
- DENND6B (DENN domain containing 6B)
- ZFAND2A (zinc finger AN1-type containing 2A)
- COX14 (cytochrome c oxidase assembly factor COX14)
- MRPL27 (mitochondrial ribosomal protein L27)
- PMM1 (phosphomannomutase 1)
- SPHK2 (sphingosine kinase 2)
- TP53I13 (tumor protein p53 inducible protein 13)
- ADPRS (ADP-ribosylserine hydrolase)
- CLPP (caseinolytic mitochondrial matrix peptidase proteolytic subunit)
- STX8 (syntaxin 8)
- INO80C (INO80 complex subunit C)
- MRPL36 (mitochondrial ribosomal protein L36)
- ENTREP3 (endosomal transmembrane epsin interactor 3)
- RNF113A (ring finger protein 113A)
- CHCHD4 (coiled-coil-helix-coiled-coil-helix domain containing 4)
- PAGR1 (PAXIP1 associated glutamate rich protein 1)
- ALKBH6 (alkB homolog 6, nucleotide demethylase)
- TRAF3IP2 (TRAF3 interacting protein 2)
- C6orf136 (chromosome 6 open reading frame 136)
- SNAPC4 (small nuclear RNA activating complex polypeptide 4)
- KLHL36 (kelch like family member 36)
- KCTD21 (potassium channel tetramerization domain containing 21)
- EOLA1 (endothelium and lymphocyte associated ASCH domain 1)
- GPN2 (GPN-loop GTPase 2)
- LRRC47 (leucine rich repeat containing 47)
- MED29 (mediator complex subunit 29)
- EIF5B (eukaryotic translation initiation factor 5B)
- LOC728564
- BLCAP (BLCAP apoptosis inducing factor)

Module aggregate: A2
